Gene list: potassium ion transport (GO:0006813)
Species: Caenorhabditis elegans
Database: WormEnrichr library Coexpression Predicted GO Biological Process 2018
Set type: genes predicted for the term from their co-expression with genes already linked to it

Genes (200):
aat-5, abts-3, ace-2, acy-1, acy-2, acy-3, aex-3, amt-3, atgp-1, avr-14, avr-15, B0198.3, bug-1, cab-1, cal-4, camt-1, cca-1, ccb-1, cccp-1, cdk-14, cdka-1, ceh-18, cfi-1, cha-1, che-12,
che-3, cho-1, cka-2, ckr-2, clip-1, cmk-1, cpna-5, daf-37, daf-5, daf-7, deb-1, deg-3, dgk-1, dkf-2, dlk-1, dop-1, dop-2, dop-3, dop-5, dyc-1, dyn-1, eat-4, egl-10, egl-15, egl-19,
egl-2, egl-21, egl-23, egl-8, exc-5, exc-7, F10E7.9, F21D12.3, feh-1, flp-1, flp-9, frm-3, gap-1, gar-1, gar-2, gar-3, gbb-1, gbb-2, gcy-15, gcy-28, gcy-8, glc-3, glr-1, glr-5, gnrr-4,
gpa-3, gpa-7, gpcp-1, grk-2, gsa-1, hda-4, hif-1, hlh-30, ida-1, jnk-1, jph-1, kcc-2, kcnl-2, kin-1, kin-2, kin-29, kin-36, klu-1, klu-2, lad-2, lgc-39, lgc-4, lgc-50, lgc-56, lgc-58,
lin-14, lin-18, lin-2, lite-1, lron-14, madd-4, madf-9, marc-5, mca-2, mca-3, mec-1, mec-18, mec-4, mec-7, mec-9, mef-2, mgl-2, mgl-3, mrp-1, nca-2, ncr-1, ncx-4, nep-2, nkb-1, nlg-1,
nlp-14, npr-16, npr-18, npr-28, npr-3, olrn-1, pat-12, pde-1, pde-4, pde-6, pdfr-1, plc-1, ptl-1, ptp-3, qui-1, rab-3, rbf-1, rga-6, rig-6, rimb-1, sad-1, saeg-1, sbt-1, scd-2, sem-4,
slo-1, slo-2, snet-1, snt-1, snt-4, soc-2, sol-1, syd-1, syg-1, tag-180, tax-6, tbc-16, tbc-8, tmc-1, tom-1, tpa-1, trk-1, trp-1, trp-2, twk-17, twk-43, tyra-3, ubc-17, unc-10, unc-103,
unc-104, unc-13, unc-14, unc-16, unc-17, unc-18, unc-2, unc-25, unc-31, unc-36, unc-41, unc-43, unc-49, unc-53, unc-58, unc-64, unc-68, unc-7, unc-73, unc-77, unc-79, unc-80, unc-82, unc-9, zfh-2
